# 4-hydrazinobenzenesulfonamide

Organism: Homo sapiens
Source: DSigDB
Evidence: Therapeutic Target Database

Inhibitor (4):
CA12, CA14, CA4, CA6
